Organism: Homo sapiens
Source: miEAA, miRTarBase mature

microRNAs (1):
- hsa-miR-205-3p

microRNA set: ATP5EP2
